# IL1 Receptor Antagonist (IL1RN) Deficiency (DIRA)

Organism: Homo sapiens
Source: Enrichr library Elsevier Pathway Collection
Set type: genes taking part in a curated pathway
Resource: http://www.transgene.ru/disease-pathways/

Genes (40):
- TRAF2 (TNF receptor associated factor 2)
- IL1B (interleukin 1 beta)
- MAP3K1 (mitogen-activated protein kinase kinase kinase 1)
- TLR2 (toll like receptor 2)
- MAP2K3 (mitogen-activated protein kinase kinase 3)
- TNF (tumor necrosis factor)
- IL1RN (interleukin 1 receptor antagonist)
- MAP2K1 (mitogen-activated protein kinase kinase 1)
- IL1A (interleukin 1 alpha)
- IL1R1 (interleukin 1 receptor type 1)
- AKT1 (AKT serine/threonine kinase 1)
- TICAM2 (TIR domain containing adaptor molecule 2)
- MAP2K6 (mitogen-activated protein kinase kinase 6)
- TNFRSF1A (TNF receptor superfamily member 1A)
- MAPK14 (mitogen-activated protein kinase 14)
- RAF1 (Raf-1 proto-oncogene, serine/threonine kinase)
- GRB2 (growth factor receptor bound protein 2)
- TLR4 (toll like receptor 4)
- CHUK (component of inhibitor of nuclear factor kappa B kinase complex)
- TICAM1 (TIR domain containing adaptor molecule 1)
- NFKBIA (NFKB inhibitor alpha)
- MAP2K2 (mitogen-activated protein kinase kinase 2)
- IKBKB (inhibitor of nuclear factor kappa B kinase subunit beta)
- IKBKG (inhibitor of nuclear factor kappa B kinase regulatory subunit gamma)
- RAC1 (Rac family small GTPase 1)
- MYD88 (MYD88 innate immune signal transduction adaptor)
- SOS1 (SOS Ras/Rac guanine nucleotide exchange factor 1)
- MAP3K7 (mitogen-activated protein kinase kinase kinase 7)
- IKBKE (inhibitor of nuclear factor kappa B kinase subunit epsilon)
- TNFRSF1B (TNF receptor superfamily member 1B)
- MAPK1 (mitogen-activated protein kinase 1)
- IRAK4 (interleukin 1 receptor associated kinase 4)
- IL1RAP (interleukin 1 receptor accessory protein)
- MAPK3 (mitogen-activated protein kinase 3)
- IRAK1 (interleukin 1 receptor associated kinase 1)
- TIRAP (TIR domain containing adaptor protein)
- MAP3K5 (mitogen-activated protein kinase kinase kinase 5)
- PDPK1 (3-phosphoinositide dependent protein kinase 1)
- TRAF6 (TNF receptor associated factor 6)
- TRADD (TNFRSF1A associated via death domain)
